Organism: Homo sapiens
Source: miEAA, GO Annotations indirect mature

microRNAs (725):
hsa-let-7b-5p, hsa-let-7c-5p, hsa-let-7d-3p, hsa-let-7d-5p, hsa-let-7e-3p, hsa-let-7e-5p, hsa-miR-1-3p, hsa-miR-100-3p, hsa-miR-100-5p, hsa-miR-101-3p, hsa-miR-101-5p, hsa-miR-103a-3p, hsa-miR-106a-5p, hsa-miR-106b-3p, hsa-miR-106b-5p, hsa-miR-107, hsa-miR-10a-5p, hsa-miR-10b-5p, hsa-miR-122-5p, hsa-miR-1224-3p, hsa-miR-1226-3p, hsa-miR-1227-5p, hsa-miR-1228-3p, hsa-miR-1233-5p, hsa-miR-1234-3p,
hsa-miR-1236-5p, hsa-miR-1237-5p, hsa-miR-1238-5p, hsa-miR-124-3p, hsa-miR-1245a, hsa-miR-1245b-5p, hsa-miR-1247-3p, hsa-miR-1251-3p, hsa-miR-1252-3p, hsa-miR-125a-3p, hsa-miR-126-5p, hsa-miR-1260b, hsa-miR-1264, hsa-miR-1266-5p, hsa-miR-1273c, hsa-miR-1273h-5p, hsa-miR-1275, hsa-miR-1277-5p, hsa-miR-128-1-5p, hsa-miR-128-2-5p, hsa-miR-1283, hsa-miR-1289, hsa-miR-129-5p, hsa-miR-1295b-3p, hsa-miR-1297,
hsa-miR-1301-3p, hsa-miR-1304-3p, hsa-miR-1304-5p, hsa-miR-1305, hsa-miR-1307-3p, hsa-miR-130a-3p, hsa-miR-130b-3p, hsa-miR-132-3p, hsa-miR-133a-5p, hsa-miR-133b, hsa-miR-134-3p, hsa-miR-135b-3p, hsa-miR-139-5p, hsa-miR-140-3p, hsa-miR-140-5p, hsa-miR-143-3p, hsa-miR-144-3p, hsa-miR-146a-3p, hsa-miR-146a-5p, hsa-miR-146b-5p, hsa-miR-148b-3p, hsa-miR-149-3p, hsa-miR-149-5p, hsa-miR-150-5p, hsa-miR-153-3p,
hsa-miR-154-5p, hsa-miR-155-5p, hsa-miR-15a-5p, hsa-miR-15b-5p, hsa-miR-16-5p, hsa-miR-17-3p, hsa-miR-17-5p, hsa-miR-181a-3p, hsa-miR-181a-5p, hsa-miR-181b-5p, hsa-miR-181c-5p, hsa-miR-181d-5p, hsa-miR-1825, hsa-miR-1827, hsa-miR-185-5p, hsa-miR-186-3p, hsa-miR-186-5p, hsa-miR-18a-3p, hsa-miR-1908-5p, hsa-miR-190a-3p, hsa-miR-191-5p, hsa-miR-1910-3p, hsa-miR-1911-5p, hsa-miR-1915-5p, hsa-miR-192-5p,
hsa-miR-193a-5p, hsa-miR-193b-3p, hsa-miR-195-5p, hsa-miR-196a-5p, hsa-miR-197-3p, hsa-miR-199a-5p, hsa-miR-199b-5p, hsa-miR-19a-3p, hsa-miR-19b-3p, hsa-miR-200a-5p, hsa-miR-200b-3p, hsa-miR-200b-5p, hsa-miR-200c-3p, hsa-miR-203a-3p, hsa-miR-204-3p, hsa-miR-205-3p, hsa-miR-205-5p, hsa-miR-2052, hsa-miR-2054, hsa-miR-20a-5p, hsa-miR-20b-3p, hsa-miR-20b-5p, hsa-miR-21-3p, hsa-miR-21-5p, hsa-miR-211-3p,
hsa-miR-2113, hsa-miR-2114-5p, hsa-miR-2115-5p, hsa-miR-2116-3p, hsa-miR-2117, hsa-miR-212-3p, hsa-miR-215-5p, hsa-miR-218-2-3p, hsa-miR-218-5p, hsa-miR-219a-5p, hsa-miR-219b-3p, hsa-miR-221-3p, hsa-miR-223-5p, hsa-miR-2276-3p, hsa-miR-2278, hsa-miR-23b-3p, hsa-miR-24-3p, hsa-miR-2467-3p, hsa-miR-2467-5p, hsa-miR-25-3p, hsa-miR-25-5p, hsa-miR-2681-5p, hsa-miR-2682-5p, hsa-miR-26a-1-3p, hsa-miR-26a-2-3p,
hsa-miR-26a-5p, hsa-miR-26b-5p, hsa-miR-27b-5p, hsa-miR-297, hsa-miR-298, hsa-miR-301a-3p, hsa-miR-301b-3p, hsa-miR-302a-3p, hsa-miR-302b-3p, hsa-miR-302c-3p, hsa-miR-302d-3p, hsa-miR-302e, hsa-miR-302f, hsa-miR-3065-5p, hsa-miR-30a-5p, hsa-miR-30b-3p, hsa-miR-30c-1-3p, hsa-miR-30c-2-3p, hsa-miR-31-3p, hsa-miR-31-5p, hsa-miR-3119, hsa-miR-3120-3p, hsa-miR-3120-5p, hsa-miR-3121-3p, hsa-miR-3122,
hsa-miR-3133, hsa-miR-3136-3p, hsa-miR-3142, hsa-miR-3152-3p, hsa-miR-3152-5p, hsa-miR-3157-3p, hsa-miR-3160-5p, hsa-miR-3163, hsa-miR-3175, hsa-miR-3178, hsa-miR-3180, hsa-miR-3180-3p, hsa-miR-3183, hsa-miR-3184-3p, hsa-miR-3187-3p, hsa-miR-3188, hsa-miR-3192-5p, hsa-miR-3196, hsa-miR-3198, hsa-miR-3200-5p, hsa-miR-320a-3p, hsa-miR-320c, hsa-miR-323b-3p, hsa-miR-324-5p, hsa-miR-326,
hsa-miR-328-3p, hsa-miR-330-3p, hsa-miR-330-5p, hsa-miR-331-5p, hsa-miR-335-3p, hsa-miR-335-5p, hsa-miR-337-5p, hsa-miR-339-5p, hsa-miR-33a-5p, hsa-miR-340-5p, hsa-miR-342-3p, hsa-miR-34b-3p, hsa-miR-34b-5p, hsa-miR-34c-5p, hsa-miR-3529-3p, hsa-miR-3606-3p, hsa-miR-3612, hsa-miR-3613-3p, hsa-miR-3613-5p, hsa-miR-3614-5p, hsa-miR-3616-5p, hsa-miR-3646, hsa-miR-3659, hsa-miR-3662, hsa-miR-3664-3p,
hsa-miR-3664-5p, hsa-miR-3666, hsa-miR-3671, hsa-miR-3674, hsa-miR-3675-3p, hsa-miR-3677-5p, hsa-miR-3678-3p, hsa-miR-3679-3p, hsa-miR-3680-3p, hsa-miR-3683, hsa-miR-3689a-3p, hsa-miR-3689a-5p, hsa-miR-3689b-3p, hsa-miR-3689b-5p, hsa-miR-3689c, hsa-miR-3689e, hsa-miR-3689f, hsa-miR-369-3p, hsa-miR-371a-5p, hsa-miR-371b-5p, hsa-miR-372-3p, hsa-miR-372-5p, hsa-miR-373-3p, hsa-miR-373-5p, hsa-miR-374a-5p,
hsa-miR-374b-5p, hsa-miR-374c-3p, hsa-miR-374c-5p, hsa-miR-375-3p, hsa-miR-376a-2-5p, hsa-miR-376a-5p, hsa-miR-377-5p, hsa-miR-378a-5p, hsa-miR-382-5p, hsa-miR-383-3p, hsa-miR-3913-5p, hsa-miR-3926, hsa-miR-3928-3p, hsa-miR-3929, hsa-miR-3934-3p, hsa-miR-3934-5p, hsa-miR-3936, hsa-miR-3942-3p, hsa-miR-3944-5p, hsa-miR-3960, hsa-miR-3974, hsa-miR-3975, hsa-miR-409-3p, hsa-miR-409-5p, hsa-miR-424-3p,
hsa-miR-424-5p, hsa-miR-425-3p, hsa-miR-4251, hsa-miR-4252, hsa-miR-4257, hsa-miR-4266, hsa-miR-4267, hsa-miR-4270, hsa-miR-4273, hsa-miR-4274, hsa-miR-4284, hsa-miR-4286, hsa-miR-429, hsa-miR-4294, hsa-miR-4295, hsa-miR-4305, hsa-miR-4306, hsa-miR-4309, hsa-miR-4311, hsa-miR-4312, hsa-miR-4314, hsa-miR-4325, hsa-miR-4327, hsa-miR-4329, hsa-miR-4421,
hsa-miR-4432, hsa-miR-4433a-3p, hsa-miR-4438, hsa-miR-4441, hsa-miR-4446-3p, hsa-miR-4446-5p, hsa-miR-4447, hsa-miR-4448, hsa-miR-4450, hsa-miR-4453, hsa-miR-4455, hsa-miR-4456, hsa-miR-4465, hsa-miR-4472, hsa-miR-4473, hsa-miR-4476, hsa-miR-4477a, hsa-miR-4478, hsa-miR-448, hsa-miR-4482-3p, hsa-miR-4485-3p, hsa-miR-4486, hsa-miR-4488, hsa-miR-4494, hsa-miR-449b-3p,
hsa-miR-449c-5p, hsa-miR-4501, hsa-miR-4505, hsa-miR-4508, hsa-miR-4509, hsa-miR-450a-1-3p, hsa-miR-450b-5p, hsa-miR-4510, hsa-miR-4517, hsa-miR-4518, hsa-miR-4519, hsa-miR-451b, hsa-miR-452-5p, hsa-miR-4520-2-3p, hsa-miR-4520-3p, hsa-miR-4522, hsa-miR-4524b-3p, hsa-miR-4525, hsa-miR-4527, hsa-miR-4529-5p, hsa-miR-4534, hsa-miR-4537, hsa-miR-4538, hsa-miR-454-3p, hsa-miR-455-3p,
hsa-miR-4638-5p, hsa-miR-4639-3p, hsa-miR-4640-5p, hsa-miR-4644, hsa-miR-4646-5p, hsa-miR-4649-3p, hsa-miR-4651, hsa-miR-4658, hsa-miR-4662a-5p, hsa-miR-4665-5p, hsa-miR-4668-3p, hsa-miR-4670-3p, hsa-miR-4671-3p, hsa-miR-4675, hsa-miR-4676-3p, hsa-miR-4684-3p, hsa-miR-4684-5p, hsa-miR-4687-3p, hsa-miR-4693-3p, hsa-miR-4695-5p, hsa-miR-4696, hsa-miR-4697-5p, hsa-miR-4699-3p, hsa-miR-4708-5p, hsa-miR-4711-3p,
hsa-miR-4711-5p, hsa-miR-4712-5p, hsa-miR-4719, hsa-miR-4720-3p, hsa-miR-4721, hsa-miR-4722-5p, hsa-miR-4723-3p, hsa-miR-4723-5p, hsa-miR-4725-5p, hsa-miR-4726-5p, hsa-miR-4728-5p, hsa-miR-4731-5p, hsa-miR-4733-3p, hsa-miR-4741, hsa-miR-4742-3p, hsa-miR-4753-5p, hsa-miR-4756-3p, hsa-miR-4758-5p, hsa-miR-4760-5p, hsa-miR-4761-5p, hsa-miR-4762-5p, hsa-miR-4764-3p, hsa-miR-4765, hsa-miR-4766-5p, hsa-miR-4768-3p,
hsa-miR-4770, hsa-miR-4772-3p, hsa-miR-4774-3p, hsa-miR-4777-5p, hsa-miR-4779, hsa-miR-4781-3p, hsa-miR-4782-3p, hsa-miR-4787-5p, hsa-miR-4793-3p, hsa-miR-4793-5p, hsa-miR-4795-5p, hsa-miR-4796-3p, hsa-miR-4804-3p, hsa-miR-483-3p, hsa-miR-483-5p, hsa-miR-484, hsa-miR-485-5p, hsa-miR-486-3p, hsa-miR-486-5p, hsa-miR-490-3p, hsa-miR-491-3p, hsa-miR-497-5p, hsa-miR-498-5p, hsa-miR-499b-5p, hsa-miR-5007-3p,
hsa-miR-5008-3p, hsa-miR-500a-5p, hsa-miR-501-3p, hsa-miR-5010-3p, hsa-miR-5010-5p, hsa-miR-5011-5p, hsa-miR-502-3p, hsa-miR-504-3p, hsa-miR-504-5p, hsa-miR-5047, hsa-miR-507, hsa-miR-5089-5p, hsa-miR-510-3p, hsa-miR-510-5p, hsa-miR-5100, hsa-miR-511-3p, hsa-miR-512-3p, hsa-miR-512-5p, hsa-miR-513a-3p, hsa-miR-513c-3p, hsa-miR-514a-5p, hsa-miR-518a-5p, hsa-miR-518d-5p, hsa-miR-518e-5p, hsa-miR-518f-5p,
hsa-miR-5197-3p, hsa-miR-519a-3p, hsa-miR-519a-5p, hsa-miR-519b-3p, hsa-miR-519b-5p, hsa-miR-519c-3p, hsa-miR-519c-5p, hsa-miR-519d-3p, hsa-miR-520a-3p, hsa-miR-520b-3p, hsa-miR-520c-3p, hsa-miR-520c-5p, hsa-miR-520d-3p, hsa-miR-520d-5p, hsa-miR-520e-3p, hsa-miR-520f-3p, hsa-miR-520g-3p, hsa-miR-520h, hsa-miR-522-5p, hsa-miR-523-5p, hsa-miR-524-5p, hsa-miR-526a-5p, hsa-miR-526b-3p, hsa-miR-527, hsa-miR-541-3p,
hsa-miR-542-3p, hsa-miR-544a, hsa-miR-548a-5p, hsa-miR-548ab, hsa-miR-548ac, hsa-miR-548ad-3p, hsa-miR-548ad-5p, hsa-miR-548ae-5p, hsa-miR-548ak, hsa-miR-548am-5p, hsa-miR-548ap-5p, hsa-miR-548aq-5p, hsa-miR-548ar-5p, hsa-miR-548as-3p, hsa-miR-548as-5p, hsa-miR-548au-5p, hsa-miR-548av-5p, hsa-miR-548ay-5p, hsa-miR-548az-5p, hsa-miR-548b-5p, hsa-miR-548bb-3p, hsa-miR-548bb-5p, hsa-miR-548c-3p, hsa-miR-548c-5p, hsa-miR-548d-3p,
hsa-miR-548d-5p, hsa-miR-548e-5p, hsa-miR-548h-3p, hsa-miR-548h-5p, hsa-miR-548i, hsa-miR-548j-5p, hsa-miR-548k, hsa-miR-548l, hsa-miR-548n, hsa-miR-548o-5p, hsa-miR-548q, hsa-miR-548s, hsa-miR-548t-5p, hsa-miR-548u, hsa-miR-548w, hsa-miR-548y, hsa-miR-548z, hsa-miR-550b-3p, hsa-miR-556-5p, hsa-miR-557, hsa-miR-5579-5p, hsa-miR-5583-3p, hsa-miR-5585-5p, hsa-miR-5586-3p, hsa-miR-5586-5p,
hsa-miR-5588-3p, hsa-miR-5589-5p, hsa-miR-559, hsa-miR-561-5p, hsa-miR-567, hsa-miR-568, hsa-miR-5690, hsa-miR-5692a, hsa-miR-5692b, hsa-miR-5692c, hsa-miR-5693, hsa-miR-5697, hsa-miR-5698, hsa-miR-5699-3p, hsa-miR-573, hsa-miR-574-5p, hsa-miR-577, hsa-miR-578, hsa-miR-5787, hsa-miR-583, hsa-miR-584-5p, hsa-miR-591, hsa-miR-592, hsa-miR-593-3p, hsa-miR-597-5p,
hsa-miR-607, hsa-miR-6077, hsa-miR-6079, hsa-miR-608, hsa-miR-6086, hsa-miR-6088, hsa-miR-6127, hsa-miR-6129, hsa-miR-6130, hsa-miR-6133, hsa-miR-615-3p, hsa-miR-616-5p, hsa-miR-619-5p, hsa-miR-624-5p, hsa-miR-625-5p, hsa-miR-636, hsa-miR-637, hsa-miR-640, hsa-miR-648, hsa-miR-6499-3p, hsa-miR-650, hsa-miR-6500-3p, hsa-miR-6501-3p, hsa-miR-6503-5p, hsa-miR-6504-3p,
hsa-miR-6506-5p, hsa-miR-6508-3p, hsa-miR-6509-5p, hsa-miR-651-3p, hsa-miR-6511a-5p, hsa-miR-6512-5p, hsa-miR-6513-3p, hsa-miR-6513-5p, hsa-miR-6514-5p, hsa-miR-6516-5p, hsa-miR-653-5p, hsa-miR-654-5p, hsa-miR-655-3p, hsa-miR-656-3p, hsa-miR-660-5p, hsa-miR-663a, hsa-miR-663b, hsa-miR-665, hsa-miR-668-3p, hsa-miR-6721-5p, hsa-miR-6731-5p, hsa-miR-6732-3p, hsa-miR-6733-3p, hsa-miR-6737-3p, hsa-miR-6741-5p,
hsa-miR-6746-5p, hsa-miR-6748-5p, hsa-miR-6749-3p, hsa-miR-6752-5p, hsa-miR-6754-5p, hsa-miR-6756-5p, hsa-miR-6760-5p, hsa-miR-6761-5p, hsa-miR-6762-5p, hsa-miR-6765-5p, hsa-miR-6766-3p, hsa-miR-6766-5p, hsa-miR-6768-3p, hsa-miR-6769a-5p, hsa-miR-6769b-3p, hsa-miR-6769b-5p, hsa-miR-6771-5p, hsa-miR-6777-5p, hsa-miR-6778-3p, hsa-miR-6778-5p, hsa-miR-6779-5p, hsa-miR-6780a-5p, hsa-miR-6785-5p, hsa-miR-6787-3p, hsa-miR-6787-5p,
hsa-miR-6788-5p, hsa-miR-6790-3p, hsa-miR-6790-5p, hsa-miR-6791-3p, hsa-miR-6794-3p, hsa-miR-6799-5p, hsa-miR-6800-3p, hsa-miR-6806-5p, hsa-miR-6807-5p, hsa-miR-6808-5p, hsa-miR-6816-3p, hsa-miR-6816-5p, hsa-miR-6818-3p, hsa-miR-6818-5p, hsa-miR-6821-3p, hsa-miR-6825-5p, hsa-miR-6828-5p, hsa-miR-6829-3p, hsa-miR-6834-3p, hsa-miR-6836-3p, hsa-miR-6838-5p, hsa-miR-6840-3p, hsa-miR-6842-5p, hsa-miR-6844, hsa-miR-6845-3p,
hsa-miR-6845-5p, hsa-miR-6846-5p, hsa-miR-6847-5p, hsa-miR-6848-5p, hsa-miR-6854-5p, hsa-miR-6867-5p, hsa-miR-6870-5p, hsa-miR-6873-5p, hsa-miR-6876-5p, hsa-miR-6877-5p, hsa-miR-6878-3p, hsa-miR-6881-5p, hsa-miR-6883-5p, hsa-miR-6884-5p, hsa-miR-6886-3p, hsa-miR-6888-3p, hsa-miR-6889-3p, hsa-miR-6889-5p, hsa-miR-6893-5p, hsa-miR-6895-3p, hsa-miR-7-1-3p, hsa-miR-7-2-3p, hsa-miR-7-5p, hsa-miR-7106-5p, hsa-miR-7107-5p,
hsa-miR-7108-5p, hsa-miR-7110-3p, hsa-miR-7110-5p, hsa-miR-7111-5p, hsa-miR-7112-3p, hsa-miR-7114-5p, hsa-miR-7151-3p, hsa-miR-7155-3p, hsa-miR-7156-5p, hsa-miR-7157-3p, hsa-miR-7159-3p, hsa-miR-7160-5p, hsa-miR-7161-5p, hsa-miR-758-5p, hsa-miR-759, hsa-miR-764, hsa-miR-765, hsa-miR-766-5p, hsa-miR-770-5p, hsa-miR-7703, hsa-miR-7705, hsa-miR-7977, hsa-miR-8054, hsa-miR-8055, hsa-miR-8061,
hsa-miR-8063, hsa-miR-8065, hsa-miR-8070, hsa-miR-8072, hsa-miR-8079, hsa-miR-8082, hsa-miR-8084, hsa-miR-8085, hsa-miR-873-5p, hsa-miR-874-3p, hsa-miR-887-5p, hsa-miR-892a, hsa-miR-892c-3p, hsa-miR-922, hsa-miR-92a-2-5p, hsa-miR-92a-3p, hsa-miR-93-5p, hsa-miR-936, hsa-miR-938, hsa-miR-940, hsa-miR-944, hsa-miR-9500, hsa-miR-96-3p, hsa-miR-96-5p, hsa-miR-98-5p

microRNA set: cytoplasmic microtubule organization (GO:0031122)
